Curated Gene Ontology annotations of one organism
Evidence codes: IDA direct assay; ISS sequence or structural similarity

lithium ion transport (biological process, GO:0010351)
- SLC9B2 (Sodium/hydrogen exchanger 9B2): involved in, IDA PMID:35173351

sodium ion homeostasis (biological process, GO:0055078)
- SLC9B2: involved in, ISS

sodium ion transport (biological process, GO:0006814)
- SLC9B2: involved in, IDA PMID:35173351

apical plasma membrane (cellular component, GO:0016324)
- SLC9B2: located in, ISS

basolateral plasma membrane (cellular component, GO:0016323)
- SLC9B2: located in, ISS

endosome membrane (cellular component, GO:0010008)
- SLC9B2: located in, ISS

lysosomal membrane (cellular component, GO:0005765)
- SLC9B2: located in, ISS

mitochondrial membrane (cellular component, GO:0031966)
- SLC9B2: located in, ISS

plasma membrane (cellular component, GO:0005886)
- SLC9B2: located in, IDA PMID:35173351

recycling endosome (cellular component, GO:0055037)
- SLC9B2: located in, ISS

recycling endosome membrane (cellular component, GO:0055038)
- SLC9B2: located in, ISS

sperm principal piece (cellular component, GO:0097228)
- SLC9B2: located in, ISS

synaptic vesicle membrane (cellular component, GO:0030672)
- SLC9B2: located in, ISS

identical protein binding (molecular function, GO:0042802)
- SLC9B2: enables, IDA PMID:35173351

lithium:proton antiporter activity (molecular function, GO:0010348)
- SLC9B2: enables, IDA PMID:35173351

sodium:proton antiporter activity (molecular function, GO:0015385)
- SLC9B2: enables, IDA PMID:35173351

Organism: Bison bison bison
